Relations of Homo sapiens ANAPC2 in curated interaction databases, through Pathway Commons

ANAPC2 interacts with ABCE1 (BioGRID) [PMID 34079125]; ADCY9 (BioGRID) [PMID 34079125]; AFG2B (BioGRID) [PMID 34079125]; AFG3L2 (BioGRID) [PMID 34079125]; ALDH1A2 (BioGRID) [PMID 34079125]; ALDH3A2 (BioGRID) [PMID 34079125]; ALG13 (BioGRID) [PMID 34079125]; ALMS1 (BioGRID) [PMID 34079125]; ANAPC1 (IntAct/DIP/BioGRID/HPRD) [PMID 10318877, 10500174, 10922056, 11076961, 12956947, 20360068 and 9 more]; ANAPC10 (IntAct/DIP/BioGRID/HPRD) [PMID 10318877, 10922056, 12956947, 21186364, 22939629, 25043029 and 5 more]; ANAPC11 (IntAct/DIP/BioGRID/HPRD) [PMID 10230407, 10922056, 11739784, 12956947, 24163370, 25043029 and 4 more]; ANAPC13 (IntAct/DIP/BioGRID) [PMID 25043029, 26083744, 27120157, 27509861, 28514442, 33961781 and 1 more]; ANAPC15 (IntAct/DIP/BioGRID) [PMID 23007861, 25043029, 26083744, 26496610, 27120157, 27509861 and 1 more]; ANAPC16 (IntAct/DIP/BioGRID) [PMID 20360068, 25043029, 26083744, 27120157, 27509861, 33961781 and 1 more]; ANAPC4 (IntAct/DIP/BioGRID/HPRD) [PMID 10318877, 10500174, 10922056, 12956947, 21186364, 22939629 and 12 more]; ANAPC5 (IntAct/DIP/BioGRID/HPRD) [PMID 10318877, 10500174, 10922056, 12956947, 20360068, 21186364 and 10 more]; ANAPC7 (IntAct/DIP/BioGRID/HPRD) [PMID 10318877, 10500174, 10922056, 12956947, 21186364, 22939629 and 6 more]; ANKHD1 (BioGRID) [PMID 34079125]; ANKRD26 (BioGRID) [PMID 34079125]; APC (BioGRID) [PMID 34079125]; ATP5F1B (BioGRID) [PMID 34079125]; BIRC6 (BioGRID) [PMID 34079125]; BRCA2 (BioGRID) [PMID 34079125]; BUB1 (BioGRID) [PMID 34079125]; BUB1B (IntAct/BioGRID) [PMID 25852190, 27509861, 32707033, 33961781, 34079125, 35271311].
ANAPC2 interacts with C16orf87 (IntAct/BioGRID) [PMID 28514442, 33961781]; C9orf78 (BioGRID) [PMID 35241646]; CABLES1 (BioGRID) [PMID 34079125]; CACYBP (BioGRID) [PMID 34079125]; CCDC138 (BioGRID) [PMID 34079125]; CCDC18 (BioGRID) [PMID 34079125]; CCDC85C (BioGRID) [PMID 34079125]; CCP110 (BioGRID) [PMID 34079125]; CCT2 (BioGRID) [PMID 34079125]; CCT7 (BioGRID) [PMID 35271311]; CDC16 (IntAct/DIP/BioGRID/HPRD) [PMID 10318877, 10500174, 10922056, 12956947, 20360068, 21186364 and 12 more]; CDC20 (IntAct/DIP/BioGRID/HPRD) [PMID 9811605, 11438673, 16287863, 17443186, 20360068, 21937719 and 11 more]; CDC23 (IntAct/DIP/BioGRID/HPRD) [PMID 10318877, 10500174, 10922056, 12956947, 20360068, 21186364 and 9 more]; CDC26 (IntAct/DIP/BioGRID/HPRD) [PMID 10922056, 12956947, 20360068, 25043029, 26083744, 27120157 and 3 more]; CDC27 (IntAct/DIP/BioGRID/HPRD) [PMID 9811605, 10318877, 10500174, 10922056, 12956947, 14657031 and 22 more]; CDC5L (IntAct/BioGRID) [PMID 20467437]; CDK5RAP2 (BioGRID) [PMID 34079125]; CDKAL1 (BioGRID) [PMID 34079125]; CENPJ (BioGRID) [PMID 34079125]; CEP131 (BioGRID) [PMID 34079125]; CEP152 (BioGRID) [PMID 34079125]; CEP192 (BioGRID) [PMID 34079125]; CEP350 (BioGRID) [PMID 34079125]; CEP85 (BioGRID) [PMID 34079125]; CEP97 (BioGRID) [PMID 34079125].
ANAPC2 interacts with CKB (BioGRID) [PMID 34079125]; CNDP2 (BioGRID) [PMID 34079125]; CNOT10 (BioGRID) [PMID 34079125]; CNTROB (BioGRID) [PMID 34079125]; COPA (BioGRID) [PMID 34079125]; COPS5 (IntAct/BioGRID) [PMID 21145461]; CREBBP (BioGRID) [PMID 16319895]; CSPP1 (BioGRID) [PMID 34079125]; CSTF2 (BioGRID) [PMID 34079125]; CSTF2T (BioGRID) [PMID 34079125]; CTBP1 (BioGRID) [PMID 36688959]; CUL3 (BioGRID) [PMID 35563538]; CUL4A (BioGRID) [PMID 36688959]; CUL9 (BioGRID) [PMID 33705438]; CUX1 (BioGRID) [PMID 34079125]; DHPS (BioGRID) [PMID 34079125]; DIAPH2 (BioGRID) [PMID 34079125]; DIAPH3 (BioGRID) [PMID 34079125]; DLG5 (BioGRID) [PMID 34079125]; DNAJA2 (BioGRID) [PMID 34079125]; DNAJC7 (BioGRID) [PMID 34079125]; DNM2 (BioGRID) [PMID 34079125]; DRG1 (BioGRID) [PMID 34079125]; DYRK1A (BioGRID) [PMID 31024071]; EDRF1 (BioGRID) [PMID 34079125].
ANAPC2 interacts with EIF2S1 (BioGRID) [PMID 34079125]; EIF2S3 (BioGRID) [PMID 34079125]; ENTR1 (BioGRID) [PMID 34079125]; EP300 (BioGRID) [PMID 16319895]; EPHA4 (BioGRID) [PMID 21186356]; ERC1 (BioGRID) [PMID 34079125]; ESR2 (BioGRID) [PMID 29509190]; ETFA (BioGRID) [PMID 34079125]; EXOC4 (BioGRID) [PMID 34079125]; EYA4 (BioGRID) [PMID 34079125]; FAM193A (BioGRID) [PMID 34079125]; FBXO2 (BioGRID) [PMID 21135578]; FBXO43 (BioGRID) [PMID 34595750]; FBXO5 (IntAct/DIP/BioGRID) [PMID 16921029, 23708001, 26083744, 33961781, 34079125, 35271311]; FKBP4 (BioGRID) [PMID 34079125]; FKBP8 (BioGRID) [PMID 34079125]; FLII (BioGRID) [PMID 34079125]; FZR1 (IntAct/DIP/BioGRID/HPRD) [PMID 9811605, 10500174, 12956947, 16287863, 21135578, 21186364 and 9 more]; GAK (BioGRID) [PMID 34079125]; GCC2 (BioGRID) [PMID 34079125]; GEN1 (BioGRID) [PMID 34079125]; GLMN (BioGRID) [PMID 34079125]; GMNN (DIP) [PMID 23708001]; GOLGA3 (BioGRID) [PMID 34079125]; GRAP2 (IntAct/BioGRID) [PMID 26186194, 28514442, 33961781].
ANAPC2 interacts with GRIA1 (BioGRID) [PMID 21186356]; H4C1 (BioGRID) [PMID 30804502]; H4C11 (BioGRID) [PMID 30804502]; H4C12 (BioGRID) [PMID 30804502]; H4C13 (BioGRID) [PMID 30804502]; H4C14 (BioGRID) [PMID 30804502]; H4C15 (BioGRID) [PMID 30804502]; H4C16 (BioGRID) [PMID 30804502]; H4C2 (BioGRID) [PMID 30804502]; H4C3 (BioGRID) [PMID 30804502]; H4C4 (BioGRID) [PMID 30804502]; H4C5 (BioGRID) [PMID 30804502]; H4C6 (BioGRID) [PMID 30804502]; H4C8 (BioGRID) [PMID 30804502]; H4C9 (BioGRID) [PMID 30804502]; HAUS4 (BioGRID) [PMID 34079125]; HAUS5 (BioGRID) [PMID 34079125]; HERC5 (BioGRID) [PMID 35671810]; HSD17B4 (BioGRID) [PMID 34079125]; HSP90AA1 (BioGRID) [PMID 22939624]; HSP90AB1 (IntAct) [PMID 22939624]; HSPA1A (BioGRID) [PMID 34079125]; HSPA1B (BioGRID) [PMID 34079125]; HSPA7 (BioGRID) [PMID 34079125]; IFT74 (BioGRID) [PMID 34079125].
ANAPC2 interacts with IQCB1 (BioGRID) [PMID 34079125]; IST1 (BioGRID) [PMID 21439932]; JADE3 (BioGRID) [PMID 34079125]; KIAA0586 (BioGRID) [PMID 34079125]; KIAA1671 (BioGRID) [PMID 34079125]; KIF11 (BioGRID) [PMID 34079125]; KIF14 (BioGRID) [PMID 34079125]; KIF15 (BioGRID) [PMID 34079125]; KIF16B (BioGRID) [PMID 34079125]; KIF5A (BioGRID) [PMID 34079125]; KIF7 (BioGRID) [PMID 34079125]; KLC1 (BioGRID) [PMID 34079125]; KLC2 (BioGRID) [PMID 34079125]; KLC4 (BioGRID) [PMID 34079125]; LATS2 (BioGRID) [PMID 29183995]; LDHA (BioGRID) [PMID 34079125]; LDHB (BioGRID) [PMID 34079125]; LMBR1L (BioGRID) [PMID 31073040]; LRRC59 (BioGRID) [PMID 34079125]; LYAR (IntAct) [PMID 17353931]; LZTS2 (BioGRID) [PMID 34079125]; MACO1 (BioGRID) [PMID 34079125]; MAD2L1 (IntAct/DIP/BioGRID/HPRD) [PMID 9637688, 11438673, 17443186, 27509861, 33961781]; MAGEB2 (IntAct) [PMID 17353931]; MAGIX (IntAct/BioGRID) [PMID 26186194, 28514442, 33961781].
ANAPC2 interacts with MDC1 (BioGRID) [PMID 22990118]; MDM2 (BioGRID) [PMID 24804778]; MED19 (IntAct) [PMID 15175163]; MEOX1 (IntAct/BioGRID) [PMID 32296183]; MPHOSPH9 (BioGRID) [PMID 34079125]; MTR (BioGRID) [PMID 34079125]; MYO5C (BioGRID) [PMID 34079125]; N4BP2 (BioGRID) [PMID 34079125]; NCKAP5L (BioGRID) [PMID 34079125]; NDC80 (BioGRID) [PMID 34079125]; NEK2 (BioGRID) [PMID 29863498, 32307883, 35271311, 36736316]; NELFCD (BioGRID) [PMID 34079125]; NINL (BioGRID) [PMID 17403670]; NPTN (BioGRID) [PMID 33961781]; NUDCD3 (BioGRID) [PMID 34079125]; NUDT19 (BioGRID) [PMID 34079125]; NUP107 (BioGRID) [PMID 34079125]; NUP88 (BioGRID) [PMID 34079125]; OBSL1 (BioGRID) [PMID 34079125]; OCIAD1 (BioGRID) [PMID 34079125]; ODF2L (BioGRID) [PMID 34079125]; OFD1 (BioGRID) [PMID 34079125]; OSBPL11 (BioGRID) [PMID 34079125]; PATL1 (BioGRID) [PMID 34079125]; PCNT (BioGRID) [PMID 34079125].
ANAPC2 interacts with PEAK1 (BioGRID) [PMID 34079125]; PFKM (BioGRID) [PMID 34079125]; PHF8 (BioGRID) [PMID 23979597]; PI4KA (BioGRID) [PMID 34079125]; PIBF1 (BioGRID) [PMID 34079125]; PIK3C2A (BioGRID) [PMID 34079125]; PKN2 (BioGRID) [PMID 34079125]; PLEKHA4 (BioGRID) [PMID 31091453]; PLK1 (BioGRID) [PMID 25659891]; POC5 (BioGRID) [PMID 34079125]; POLR2B (BioGRID) [PMID 34079125]; PRKDC (BioGRID) [PMID 26221070]; PSMC2 (BioGRID) [PMID 34079125]; PSMC3 (BioGRID) [PMID 33961781]; PSMC4 (BioGRID) [PMID 34079125]; PSTPIP1 (IntAct) [PMID 17353931]; PTTG1 (BioGRID) [PMID 12956947, 27114510]; PYCR1 (BioGRID) [PMID 35271311]; PYCR2 (BioGRID) [PMID 35271311]; RB1 (BioGRID) [PMID 17187060, 33971196]; RECQL4 (BioGRID) [PMID 29229926]; RGPD5 (BioGRID) [PMID 34079125]; RGPD6 (BioGRID) [PMID 34079125]; RGPD8 (BioGRID) [PMID 34079125]; RNF34 (BioGRID) [PMID 21903591].
ANAPC2 interacts with RPAP3 (BioGRID) [PMID 34079125]; SF3B3 (BioGRID) [PMID 34079125]; SIPA1L2 (BioGRID) [PMID 34079125]; SIPA1L3 (BioGRID) [PMID 34079125]; SIRT2 (BioGRID) [PMID 34079125]; SKP1 (BioGRID) [PMID 33961781]; SMAD2 (IntAct/BioGRID/HPRD) [PMID 15231748]; SMARCAD1 (BioGRID) [PMID 21549307]; SMC1A (BioGRID) [PMID 34079125]; SMG7 (BioGRID) [PMID 34079125]; SMPD4 (BioGRID) [PMID 34079125]; SOX2 (IntAct/BioGRID) [PMID 23667531]; SPAG5 (BioGRID) [PMID 34079125]; SRI (BioGRID) [PMID 35271311]; SRP14 (BioGRID) [PMID 35271311]; STIP1 (BioGRID) [PMID 34079125]; STUB1 (BioGRID) [PMID 34079125]; SUGT1 (BioGRID) [PMID 34079125]; SUMO2 (BioGRID) [PMID 29517484]; SYNJ2 (BioGRID) [PMID 34079125]; TARS2 (BioGRID) [PMID 34079125]; TEX9 (BioGRID) [PMID 34079125]; THOC7 (BioGRID) [PMID 34079125]; TNRC6A (BioGRID) [PMID 34079125]; TOMM22 (BioGRID) [PMID 34079125].
ANAPC2 interacts with TP53 (BioGRID) [PMID 34079125]; TP53BP1 (BioGRID) [PMID 22990118]; TP63 (BioGRID) [PMID 29735662]; TRIM67 (BioGRID) [PMID 36215168]; TTC1 (BioGRID) [PMID 34079125]; TTC3 (BioGRID) [PMID 34079125]; TTK (BioGRID) [PMID 34079125]; TTLL1 (IntAct/BioGRID) [PMID 26186194, 28514442, 33961781]; TUBGCP2 (BioGRID) [PMID 34079125]; TUBGCP3 (BioGRID) [PMID 34079125]; UBC (BioGRID) [PMID 31350353]; UBE2C (BioGRID/HPRD) [PMID 11739784, 17443186, 18722180, 25825779, 32905768]; UBE2D2 (BioGRID) [PMID 12956947]; UBE2S (IntAct/DIP/BioGRID) [PMID 23708001, 25306918, 25306923, 32905768]; UCHL1 (BioGRID) [PMID 34079125]; UFD1 (IntAct/BioGRID) [PMID 21900206]; USP54 (BioGRID) [PMID 34079125]; WDR5 (IntAct/BioGRID) [PMID 32076268, 32296183]; YARS1 (BioGRID) [PMID 34079125]; ZNF408 (IntAct/BioGRID) [PMID 28514442, 33961781].
ANAPC2 is in a complex with ANAPC1 (IntAct/CORUM) [PMID 9469815, 9695848, 10318877, 14681455, 15678131, 16364912 and 1 more]; ANAPC10 (IntAct/CORUM) [PMID 9695848, 10318877, 14681455, 15678131, 16364912, 16896351]; ANAPC11 (IntAct) [PMID 9695848, 14681455, 15678131, 16364912, 16896351]; ANAPC13 (IntAct) [PMID 9695848, 14681455, 15678131, 16364912, 16896351]; ANAPC15 (IntAct) [PMID 9695848, 14681455, 15678131, 16364912, 16896351]; ANAPC16 (IntAct) [PMID 9695848, 14681455, 15678131, 16364912, 16896351]; ANAPC4 (IntAct/CORUM) [PMID 9469815, 9695848, 10318877, 14681455, 15678131, 16364912 and 1 more]; ANAPC5 (IntAct/CORUM) [PMID 9469815, 9695848, 10318877, 14681455, 15678131, 16364912 and 1 more]; ANAPC7 (IntAct/CORUM) [PMID 9469815, 9695848, 10318877, 14681455, 15678131, 16364912 and 1 more]; CDC16 (IntAct/CORUM) [PMID 9469815, 9695848, 10318877, 14681455, 15678131, 16364912 and 1 more]; CDC23 (IntAct/CORUM) [PMID 9469815, 9695848, 10318877, 14681455, 15678131, 16364912 and 1 more]; CDC26 (IntAct) [PMID 9695848, 14681455, 15678131, 16364912, 16896351]; CDC27 (IntAct/CORUM) [PMID 9469815, 9695848, 10318877, 14681455, 15678131, 16364912 and 1 more].